Organism: Drosophila melanogaster
Source: FlyBase phenotype annotations (phenotypic class, or the anatomical structure affected)

Genes whose perturbation gives this phenotype (1):
- mbc (myoblast city): mbc<C1> PMID:16169193

Further genes annotated to more specific terms (5):
byn ecd hbs hth sna

Phenotype: Malpighian tubule Type II cell
Morphologically distinct cell type found only in the initial, transitional and main segments of the Malpighian tubules interspersed with Type I cells. Type II cells are smaller and flatter than Type I cells, with shorter (main segment) or no (initial region) apical microvilli. Type II cells originate from a subset of caudal visceral mesoderm cells that overlie the tubule primordia as they evert from the hindgut. By stage 15, Type II cells have been incorporated in the tubules and adopt epithelial characteristics. In the mature tubules there are on average 110 Type II cells.
Identifier: FBbt:00005797
Synonyms: excretory star cell; Malpighian tubule stellate cell; SC
Parent terms: is a specialized Malpighian tubule cell; is a visceral trunk mesoderm derivative
Child terms with annotated genes: embryonic/larval Malpighian tubule Type II cell (1); embryonic Malpighian tubule Type II cell (1); adult Malpighian tubule Type II cell (3)
